aromatic amino acid catabolic process
Rattus norvegicus, Gene Ontology annotations

The chemical reactions and pathways resulting in the breakdown of an amino acid whose structure includes an aromatic ring.

Identifier: GO:0009074
Synonyms: aromatic amino acid family breakdown; aromatic amino acid family catabolism; aromatic amino acid family degradation
Parent terms: is a aromatic amino acid metabolic process; is a carboxylic acid catabolic process
Child terms with annotated genes: L-histidine catabolic process (4); L-phenylalanine catabolic process (8); L-tryptophan catabolic process (10); L-tyrosine catabolic process (6)
Aspect: biological process
Evidence codes: IEA electronic annotation

Genes annotated directly (1):
- Tat (tyrosine aminotransferase): involved in, IEA

Further genes annotated to more specific terms (20):
Ido1, Kmo, Uroc1, Haao, Ido2, Pcbd1, Amdhd1, Hdc, Acmsd, Hal, Kyat3, Kynu, Hpd, Pah, Fah, Tdo2, Hgd, Gstz1, Il4i1, Afmid
